# GOBP_TYPE_III_INTERFERON_PRODUCTION

Organism: Homo sapiens
Source: MSigDB 2026.2.Hs, GO biological process

type III interferon production

Members (5):
- MIR29B1 (microRNA 29b-1)
- IFIH1 (interferon induced with helicase C domain 1)
- IL32 (interleukin 32)
- GBP7 (guanylate binding protein 7)
- RIGI (RNA sensor RIG-I)

Exact source: GO:0034343
